Organism: Homo sapiens
Source: Harmonizome dataset GO Biological Process Annotations 2015
Set type: biological process

Genes (72):
- ANGPTL3 (angiopoietin like 3)
- APOB (apolipoprotein B)
- APOE (apolipoprotein E)
- CCBE1 (collagen and calcium binding EGF domains 1)
- CCM2 (CCM2 scaffold protein)
- CDH2 (cadherin 2)
- CHD7 (chromodomain helicase DNA binding protein 7)
- COL4A1 (collagen type IV alpha 1 chain)
- CYP1B1 (cytochrome P450 family 1 subfamily B member 1)
- DLL4 (delta like canonical Notch ligand 4)
- ENG (endoglin)
- ETV2 (ETS variant transcription factor 2)
- EYA1 (EYA transcriptional coactivator and phosphatase 1)
- FGF8 (fibroblast growth factor 8)
- FLT1 (fms related receptor tyrosine kinase 1)
- FLT4 (fms related receptor tyrosine kinase 4)
- FOXC1 (forkhead box C1)
- FOXC2 (forkhead box C2)
- FOXF1 (forkhead box F1)
- FOXH1 (forkhead box H1)
- FZD4 (frizzled class receptor 4)
- GDF2 (growth differentiation factor 2)
- GJA1 (gap junction protein alpha 1)
- GJA5 (gap junction protein alpha 5)
- HAND2 (heart and neural crest derivatives expressed 2)
- HEG1 (heart development protein with EGF like domains 1)
- HES1 (hes family bHLH transcription factor 1)
- HEY1 (hes related family bHLH transcription factor with YRPW motif 1)
- HEY2 (hes related family bHLH transcription factor with YRPW motif 2)
- HOXA1 (homeobox A1)
- HOXA13 (homeobox A13)
- HPGD (15-hydroxyprostaglandin dehydrogenase)
- ID1 (inhibitor of DNA binding 1)
- ITGA7 (integrin subunit alpha 7)
- JAG1 (jagged canonical Notch ligand 1)
- KAT6A (lysine acetyltransferase 6A)
- LAMA1 (laminin subunit alpha 1)
- LRP1 (LDL receptor related protein 1)
- LRP5 (LDL receptor related protein 5)
- MRTFB (myocardin related transcription factor B)
- MYOCD (myocardin)
- NEDD4 (NEDD4 E3 ubiquitin protein ligase)
- NF1 (neurofibromin 1)
- NOTCH1 (notch receptor 1)
- NPRL3 (NPR3 like, GATOR1 complex subunit)
- NR2F2 (nuclear receptor subfamily 2 group F member 2)
- NRP1 (neuropilin 1)
- PDGFB (platelet derived growth factor subunit B)
- PDGFRB (platelet derived growth factor receptor beta)
- PITX2 (paired like homeodomain 2)
- PKD2 (polycystin 2, transient receptor potential cation channel)
- PROX1 (prospero homeobox 1)
- PRRX1 (paired related homeobox 1)
- PRRX2 (paired related homeobox 2)
- RASA1 (RAS p21 protein activator 1)
- RBPJ (recombination signal binding protein for immunoglobulin kappa J region)
- SEC24B (SEC24 homolog B, COPII component)
- SERPINF2 (serpin family F member 2)
- SETD2 (SET domain containing 2, histone lysine methyltransferase)
- SIX1 (SIX homeobox 1)
- SMAD7 (SMAD family member 7)
- SRF (serum response factor)
- STRA6 (signaling receptor and transporter of retinol STRA6)
- SYK (spleen associated tyrosine kinase)
- TBX1 (T-box transcription factor 1)
- TBX2 (T-box transcription factor 2)
- TBX20 (T-box transcription factor 20)
- TFAP2B (transcription factor AP-2 beta)
- TGFBR1 (transforming growth factor beta receptor 1)
- VEGFA (vascular endothelial growth factor A)
- WNT11 (Wnt family member 11)
- ZMIZ1 (zinc finger MIZ-type containing 1)

Gene list: blood vessel morphogenesis
The process in which the anatomical structures of blood vessels are generated and organized. The blood vessel is the vasculature carrying blood. (Gene Ontology, GO_0048514)
Link: http://amigo.geneontology.org/amigo/term/GO:0048514
